# positive regulation of granzyme B production

Organism: Mus musculus
Source: Gene Ontology annotations
Aspect: biological process
Evidence codes: IMP mutant phenotype; ISO sequence orthology; ISS sequence or structural similarity

Any process that activates or increases the frequency, rate, or extent of production of granzyme B.

Genes annotated directly (3):
- Ptpn22 (protein tyrosine phosphatase, non-receptor type 22 (lymphoid)): involved in, IMP (occurs in CD8-positive, alpha-beta T cell) PMID:23871208
- Cd244a (CD244 molecule A): involved in, ISO
- Xcl1 (chemokine (C motif) ligand 1): involved in, ISS

Identifier: GO:0071663
Parent terms: is a positive regulation of production of molecular mediator of immune response; is a regulation of granzyme B production
Regulates: positively regulates granzyme B production
